Phenotype: abnormal macrophage derived foam cell morphology
Species: Mus musculus
Database: Mouse Genome Informatics, Mammalian Phenotype annotations of single-gene genotypes
Description: any structural anomaly of a type of macrophage containing lipids in small vacuoles and typically seen in atherolosclerotic lesions, as well as other conditions
Identifier: MP:0008243
Parent terms: is a abnormal macrophage morphology; is a abnormal foam cell morphology
Child terms with annotated genes: increased macrophage derived foam cell number (8)

Genes whose perturbation gives this phenotype (1):
- Mapkapk2 (MAP kinase-activated protein kinase 2): Mapkapk2<tm1Mgl>/Mapkapk2<tm1Mgl> PMID:17885219

Further genes annotated to more specific terms (8):
- Ldlr (low density lipoprotein receptor)
- Pla2g15 (phospholipase A2, group XV)
- Abcg1 (ATP binding cassette subfamily G member 1)
- Asah1 (N-acylsphingosine amidohydrolase 1)
- Npc1 (NPC intracellular cholesterol transporter 1)
- Smpd1 (sphingomyelin phosphodiesterase 1, acid lysosomal)
- Adgrf5 (adhesion G protein-coupled receptor F5)
- Mexis (macrophage expressed LXRa(NR1H3)-dependent amplifier of Abca1 transcription lncRNA)
